Organism: Homo sapiens
Source: Probes & Drugs

Targets (5):
- MAPT (microtubule associated protein tau): biochemical pActivity 4.6
- FFP: biochemical pActivity 4.35
- AMPC: biochemical pActivity 5.35
- HIF1A (hypoxia inducible factor 1 subunit alpha): biochemical pActivity 5.4
- ALDH1A1 (aldehyde dehydrogenase 1 family member A1): biochemical pActivity 5.05

Compound: PD061766
